Ambras type hypertrichosis universalis congenita
Homo sapiens, Rat Genome Database disease ontology annotations

A hypertrichosis characterized by autosomal dominant inheritance of the presence of vellus-type hair on the entire body, especially on the face, ears and shoulders, with the exception of palms, soles, and mucous membranes that has material basis in chromosomal abnormalities in the region 8q22.

Identifier: DOID:0111060
Synonyms: Ambras syndrome; HTC1
Parent terms: is a hypertrichosis
Evidence codes: IAGP association of genotype and phenotype

Genes annotated directly (1):
- ABCC9 (ATP binding cassette subfamily C member 9): IAGP from ClinVar PMID:22608503
